protein disulfide isomerase activity
Candidozyma auris, Gene Ontology annotations

Catalysis of the rearrangement of both intrachain and interchain disulfide bonds in proteins.

Identifier: GO:0003756
Synonyms: disulphide bond formation; protein disulfide-isomerase; protein disulphide isomerase activity; protein thiol-disulfide exchange; protein thiol-disulphide exchange
Parent terms: is a intramolecular oxidoreductase activity, transposing S-S bonds; is a catalytic activity, acting on a protein
Aspect: molecular function
Evidence codes: IEA electronic annotation

Genes annotated directly (1):
- CJI97_001239: enables, IEA
